Lung-mesothelial cell
Homo sapiens, Harmonizome dataset Tabula Sapiens Gene-Cell Associations

mesothelial cell from lung associated with CL_0000077 (Tabula Sapiens)

Set type: cell type
Association: gene-cell type associations by differential expression of gene across cell types
Measurement: gene expression by RNA-seq

Genes (100):
- SYT4 (synaptotagmin 4)
- CALB2 (calbindin 2)
- ITLN1 (intelectin 1)
- TMEM151A (transmembrane protein 151A)
- PRPS2 (phosphoribosyl pyrophosphate synthetase 2)
- TPM1 (tropomyosin 1)
- HACD1 (3-hydroxyacyl-CoA dehydratase 1)
- CHIT1 (chitinase 1)
- KHK (ketohexokinase)
- ACP5 (acid phosphatase 5, tartrate resistant)
- CSTB (cystatin B)
- KLK1 (kallikrein 1)
- MGARP (mitochondria localized glutamic acid rich protein)
- ROM1 (retinal outer segment membrane protein 1)
- SLC8A1 (solute carrier family 8 member A1)
- PYGM (glycogen phosphorylase, muscle associated)
- APOC1 (apolipoprotein C1)
- GATM (glycine amidinotransferase)
- TCAP (titin-cap)
- BAMBI (BMP and activin membrane bound inhibitor)
- MMP15 (matrix metallopeptidase 15)
- PBLD (phenazine biosynthesis like protein domain containing)
- NEBL (nebulette)
- SLC25A4 (solute carrier family 25 member 4)
- LAPTM4B (lysosomal protein transmembrane 4 beta)
- CLIC3 (CLIC family member 3)
- AK4 (adenylate kinase 4)
- OBSCN (obscurin, cytoskeletal calmodulin and titin-interacting RhoGEF)
- GSTM3 (glutathione S-transferase mu 3)
- CRYZ (crystallin zeta)
- HSPB7 (heat shock protein family B (small) member 7)
- MLLT11 (MLLT11 transcription factor 7 cofactor)
- CCL18 (C-C motif chemokine ligand 18)
- CRYAB (crystallin alpha B)
- AKR1B1 (aldo-keto reductase family 1 member B)
- DOK4 (docking protein 4)
- EMC10 (ER membrane protein complex subunit 10)
- FLNC (filamin C)
- ALDH1B1 (aldehyde dehydrogenase 1 family member B1)
- CSTA (cystatin A)
- PDZK1IP1 (PDZK1 interacting protein 1)
- ALPK3 (alpha kinase 3)
- FILIP1 (filamin A interacting protein 1)
- CMBL (carboxymethylenebutenolidase homolog)
- GCHFR (GTP cyclohydrolase I feedback regulator)
- PKP2 (plakophilin 2)
- CRYL1 (crystallin lambda 1)
- MARCO (macrophage receptor with collagenous structure)
- SLC16A4 (solute carrier family 16 member 4)
- C1QB (complement C1q B chain)
- PPP1R12B (protein phosphatase 1 regulatory subunit 12B)
- TMOD1 (tropomodulin 1)
- TGM1 (transglutaminase 1)
- SNTA1 (syntrophin alpha 1)
- ISYNA1 (inositol-3-phosphate synthase 1)
- FDX1 (ferredoxin 1)
- C1QTNF4 (C1q and TNF related 4)
- SLC4A4 (solute carrier family 4 member 4)
- CPB1 (carboxypeptidase B1)
- MDH1 (malate dehydrogenase 1)
- FN1 (fibronectin 1)
- CA9 (carbonic anhydrase 9)
- FGF18 (fibroblast growth factor 18)
- SERPINE2 (serpin family E member 2)
- SOX12 (SRY-box transcription factor 12)
- CHI3L1 (chitinase 3 like 1)
- PSAT1 (phosphoserine aminotransferase 1)
- ADAM12 (ADAM metallopeptidase domain 12)
- PRICKLE1 (prickle planar cell polarity protein 1)
- TSPAN2 (tetraspanin 2)
- CRB2 (crumbs cell polarity complex component 2)
- PCP4 (Purkinje cell protein 4)
- CCDC80 (coiled-coil domain containing 80)
- LRRC49 (leucine rich repeat containing 49)
- ESR1 (estrogen receptor 1)
- ECHDC3 (enoyl-CoA hydratase domain containing 3)
- MMP24 (matrix metallopeptidase 24)
- FCN1 (ficolin 1)
- SC5D (sterol-C5-desaturase)
- RAMP1 (receptor activity modifying protein 1)
- MUC1 (mucin 1, cell surface associated)
- COL1A1 (collagen type I alpha 1 chain)
- SPOCD1 (SPOC domain containing 1)
- DPYS (dihydropyrimidinase)
- PDLIM5 (PDZ and LIM domain 5)
- HSD17B6 (hydroxysteroid 17-beta dehydrogenase 6)
- EFNB3 (ephrin B3)
- NEXN (nexilin F-actin binding protein)
- TMEM158 (transmembrane protein 158)
- ALDH1A2 (aldehyde dehydrogenase 1 family member A2)
- TREM1 (triggering receptor expressed on myeloid cells 1)
- COL8A1 (collagen type VIII alpha 1 chain)
- GAS1 (growth arrest specific 1)
- SLC16A1 (solute carrier family 16 member 1)
- FMO1 (flavin containing dimethylaniline monoxygenase 1)
- BDH2 (3-hydroxybutyrate dehydrogenase 2)
- NAT14 (N-acetyltransferase 14 (putative))
- TNFAIP6 (TNF alpha induced protein 6)
- HILPDA (hypoxia inducible lipid droplet associated)
- CEMIP (cell migration inducing hyaluronidase 1)
